Gene set: mmu-miR-375-3p
Species: Mus musculus
Database: Enrichr library miRTarBase 2017
Set type: experimentally supported targets of a microRNA
Resource: http://mirtarbase.mbc.nctu.edu.tw/

Genes (19):
- Adipor2 (adiponectin receptor 2)
- Ahr (aryl-hydrocarbon receptor)
- Atrn (attractin)
- C1qbp (complement component 1, q subcomponent binding protein)
- Cnih4 (cornichon family AMPA receptor auxiliary protein 4)
- Elavl4 (ELAV like RNA binding protein 4)
- Foxj3 (forkhead box J3)
- Insm1 (insulinoma-associated 1)
- Jak2 (Janus kinase 2)
- Lpin1 (lipin 1)
- Mtpn (myotrophin)
- Mxi1 (MAX interactor 1, dimerization protein)
- Pacsin1 (protein kinase C and casein kinase substrate in neurons 1)
- Pakap (paralemmin A kinase anchor protein)
- Pdpk1 (3-phosphoinositide dependent protein kinase 1)
- Rpsa (ribosomal protein SA)
- Triml1 (tripartite motif family-like 1)
- Usp1 (ubiquitin specific peptidase 1)
- Yap1 (yes-associated protein 1)
